metanephric cap mesenchymal cell proliferation involved in metanephros development
Canis lupus familiaris, Gene Ontology annotations

The multiplication or reproduction of metanephric cap mesenchymal cells, resulting in the expansion of the cell population. A metanephric cap mesenchymal cell is a mesenchymal cell that has condensed with other mesenchymal cells surrounding the ureteric bud tip.

Identifier: GO:0090094
Parent terms: is a mesenchymal cell proliferation; is a cell proliferation involved in metanephros development; part of metanephric cap morphogenesis
Aspect: biological process
Evidence codes: IEA electronic annotation

Genes annotated directly (1):
- OSR1 (odd-skipped related transcription factor 1): involved in, IEA
